# hemophilia a

Organism: Homo sapiens
Source: Harmonizome dataset GAD Gene-Disease Associations
Association: gene-disease associations curated from genetic association studies
Measurement: genetic association by data aggregation from genome-wide association and other genetic association studies

Genes (8):
SERPINE1, F8, HLA-DRB1, HLA-DQB1, TNF, IL10, CTLA4, MTHFR
